NFIL3 (nuclear factor, interleukin 3 regulated)
Homo sapiens, ChEA3, ARCHS4 co-expression library

Content: the 300 genes whose expression follows the factor's most closely across public RNA-seq samples

Co-expressed genes (300):
MCL1, NAMPT, TREM1, FOSL2, CSRNP1, ACSL1, TLR2, CLEC7A, FPR1, ITPRIP, C5AR1, CEBPD, MXD1, ALOX5, CEBPB, LILRB3, ADGRG3, HCK, RNF19B, IGHVIII-11-1, FPR2, IL6R, NCF2, DENND3, SIGLEC5,
GLT1D1, LYN, TLR4, PLCB2, ARRB2, TLR8, SPI1, SIRPB1, TRIB1, FMNL1, STX11, PILRA, NFAM1, MYO1F, SRGN, AQP9, RNF149, IRAK3, AP5B1, PTAFR, ELF4, RASGRP4, NFKBIZ, NADK, RELT,
ITGAX, FFAR2, MNDA, OSCAR, CFP, ETS2, RARA, ZDHHC18, THEMIS2, CEACAM3, LILRA6, BCL3, SMAP2, SIGLEC14, FGR, PHC2, GAB2, PROK2, ADAM8, DYSF, P2RY13, RIN3, LCP2, HCAR2, TYROBP,
NCF1B, LILRA2, FRAT1, LRRC25, ADGRE3, TMEM252, ARAP1, CSF3R, PNRC1, TNFRSF10C, ADGRE5, SLC11A1, FCGR3A, SIRPB2, VNN2, LILRB2, WAS, CYTH4, CTSS, PPP1R18, NCF4, FCER1G, NCF1C, ZFP36, EVI2B,
FAM157A, CD302, CD300LB, APOBEC3A, CHST15, PLIN2, CCR1, VASP, CXCR1, IL13RA1, HCAR3, NCF1, KLF6, TNFRSF1B, MYADM, NR4A3, ITGAM, HK3, FCGR2C, CXCR2, ADGRE2, MAP3K8, CLEC4D, EFHD2, GMIP,
PLBD1, GK, NAMPTP1, MS4A7, SBNO2, SECTM1, BCL6, DOK3, CXCL16, SGK1, HRH2, ATG16L2, FCGR3B, PER1, TRIM25, RASSF2, ADGRE1, IL17RA, ITGB2, S100A9, PLEKHO2, MS4A6A, ELL, CYP4F3, MMP25,
KDM6B, PLAUR, PELI1, LILRA1, TYMP, NOD2, XPO6, SOCS3, THBD, NIBAN1, FCN1, BACH1, HLX, NBEAL2, OLR1, SH3BP2, NLRP3, LIPN, ATF3, IGSF6, SERTAD2, SEMA4A, ABTB1, LILRA5, CLEC4E,
NLRC4, IFNGR2, LITAF, CR1, C1RL, ADM, TNFRSF1A, TCIRG1, IL1R1, DENND5A, STK40, HBEGF, SSH2, FBRS, RAB20, FGL2, MSRB1, GCA, LYZ, SIGLEC9, FRAT2, PRKCD, TAMALIN, EMILIN2, CD86,
BHLHE40, NDEL1, KLF4, PGLYRP1, EHBP1L1, TUT7, PTPRE, SLC6A6, PTGS2, TBXAS1, MYO9B, HAL, OSM, MAFB, AIF1, IGF2R, CD14, ZYX, FOSB, ARHGAP27, TTC7A, MAP3K3, PYGL, AOAH, MS4A4A,
S100A8, CPPED1, PARVG, STAT6, C1QB, HCLS1, NNMT, FCGR1A, CD300E, OGFRL1, LAPTM5, PFKFB3, GRK2, SIRPA, LRRK2, ARHGAP30, GPSM3, CCDC88B, RNASET2, FCGRT, PLEK, DOCK2, PPP1R15A, JDP2, LRP10,
MEGF9, PICALM, IRF2BP2, FCGR1BP, METRNL, CD83, MEFV, PPP1R15B, BST1, ICAM3, PREX1, RXRA, G0S2, PADI4, TLR1, CLEC12A, MOB3A, MPEG1, LTB4R, LGALS9, IFNGR1, OXER1, N4BP1, GNAI2, MX2,
CSF2RB, ZBTB7B, TNFSF13, DPEP2, LST1, NUMB, HSPA7, LIMK2, FCAR, AHR, LRG1, PRAM1, TLE3, APBB1IP, SNX18, FES, JAML, IFITM2, C3, MEF2D, CHST11, SIGLEC10, ALOX5AP, GNA13, HLA-B
